microRNA set: response to organic substance
Species: Mus musculus
Database: miEAA, miRPathDB GO Biological process mature

microRNAs (13):
mmu-miR-369-5p, mmu-miR-467d-5p, mmu-miR-679-3p, mmu-miR-1a-3p, mmu-miR-378b, mmu-miR-135a-5p, mmu-miR-151-3p, mmu-miR-133b-3p, mmu-miR-206-3p, mmu-miR-463-3p, mmu-miR-135b-5p, mmu-miR-27a-5p, mmu-miR-467c-5p
